Transcription factor: ERG (ETS transcription factor ERG)
Species: Homo sapiens
Database: ChEA3 tissue library, pancreas
Content: genes co-expressed with the factor in samples of this tissue

Co-expressed genes (300):
GIMAP6, CCL14, C1orf115, GIMAP4, C19orf38, GIMAP7, NKG7, FAM107A, GIMAP5, LCP2, GZMA, GVINP1, SASH3, TBX21, EVI2B, BCL6B, GIMAP8, GZMH, IKZF1, ARHGEF6, PIK3CG, CYTIP, AIF1, GIMAP1, GZMB,
GYPC, CX3CR1, APBB1IP, FGFBP2, ARHGAP25, CD48, AC079325.6, ABI3, TRAK2, GYPA, DOCK2, CALHM6, ZEB2, CD52, LILRA1, CEACAM21, ZNF366, ZEB1, RASSF2, AC013264.1, KLRB1, TYROBP, CYRIA, RCSD1, AL078584.1,
PIK3R5, KLRC4-KLRK1, PREX2, GIMAP2, STK17B, PHOSPHO1, TRAT1, TFEC, FABP4, H4C13, PPP1R16B, TAGAP, GNLY, FGR, FCGR3A, SLA, HCK, MBNL3, MEOX2, DOCK8, C1orf162, PLEK, FYB1, ZNF831, HCLS1,
TNMD, RASSF3, TIPE2, IL16, TNFSF8, IRF8, CST7, PRF1, SNX20, SIGLEC9, PTPN22, CD244, KLF1, CA1, IPCEF1, PTPRCAP, CD2, CASP1, ZNF75A, LSP1, TMEM71, THEMIS, SPTA1, LCP1, FLI1,
JAML, H2BC14, CLEC10A, SKAP1, GPR174, BCL11B, NHSL2, CLECL1, NCKAP1L, HBA2, MNDA, STK10, TRAC, SP140, MEF2C, GAPT, IFIT1B, EPB41, TRAF3IP3, H2AC8, SH2D1A, BCL2, TASL, H2AC16, UBASH3A,
STAP1, RIPOR2, GMFG, WAS, PRKCH, PRKCQ, MYO1G, P2RY13, H2AC14, GNGT2, WIPF1, H3C11, CD53, TRGC2, FASLG, H4C6, MPEG1, BIN2, PRKCB, S100A9, LY86, H1-3, SIGLEC17P, NFATC2, FCRL6,
XXBAC-BCX360G3.2, XXBAC-BPG554J19.2, STX11, LRRK2, RP11-206L10.8, DOK2, GPSM3, LYN, HBM, ARHGDIB, ANO2, NCF4, CYBB, BPGM, IRAG2, PYHIN1, DNASE1L3, CD247, NIN, TRGV8, PIP4K2A, GYPB, NCF2, LILRA4, APOL3,
S100A12, FAM78A, MOB3A, HBB, GPR65, MORC3, FAM13B, GIT2, AC009950.1, MATK, CD300A, IRF4, STK4, TXK, HBA1, GAB3, FLACC1, PALMD, ARHGAP9, EVI2A, MBD2, BCL2A1, AKNA, CD5L, S100A8,
AHSP, JCAD, BTK, IL18RAP, MYO1F, AQP9, RP11-849F2.7, SPI1, FPR1, NFATC3, TRIM10, TNF, BCL2L2-PABPN1, CELF2, PTPRC, GBP5, IL2RB, SAMSN1, SMAP2, NCF1, ANP32B, RASGRP4, FHDC1, CCDC69, EPB42,
SIGLEC7, CD3E, NCF1B, MEFV, NCR3, RP11-686D22.10, FCN1, CEACAM3, ICAM3, FNBP1, SNCA, ARHGAP31, H2AC20, ARHGAP15, ZCCHC7, RAB8B, MYL4, HSPA12B, BTLA, MSX2P1, MYCT1, L3MBTL3, RAB8A, TPO, NRN1,
MKRN1, FGL2, SLAMF6, CDYL, ALAS2, HBG2, TCP11L2, LPL, IRF2, TXLNB, PILRA, MIER1, AC005086.3, SPIC, TBC1D31, CCL4, PREX1, CTB-133G6.1, PCMTD1, H2AC21, SCLT1, NHERF2, TRIM58, OR2W3, IRAK3,
DTHD1, PROK2, ARL11, ADGRE3, NFE2, CD300E, ADGRE1, SH2D3C, TRGC1, PTPN6, RP11-582E3.4, CXCR1, SH2D1B, CD86, ARHGAP30, ITGA4, SEPTIN6, SHE, HECA, LYL1, H2AC17, NCR1, GNA14, IFNG, DOCK10
